# mitochondrial intermembrane space

Organism: Gallus gallus
Source: Gene Ontology annotations
Aspect: cellular component
Evidence codes: IBA biological aspect of ancestor; IEA electronic annotation; ISS sequence or structural similarity

The region between the inner and outer lipid bilayers of the mitochondrial envelope.

Genes annotated directly (11):
- ALPL (alkaline phosphatase, biomineralization associated): is active in, IEA; ISS
- CCS (copper chaperone for superoxide dismutase): is active in, IEA
- CHCHD5 (coiled-coil-helix-coiled-coil-helix domain containing 5): is active in, IBA
- GATM (glycine amidinotransferase): is active in, IBA
- OMA1 (OMA1 zinc metallopeptidase): is active in, IEA
- OPA1 (OPA1, mitochondrial dynamin like GTPase): is active in, IBA | located in, IEA; ISS
- PANK2 (pantothenate kinase 2): is active in, IEA | located in, IEA
- PPOX (protoporphyrinogen oxidase): is active in, IEA | located in, IEA
- PRELID1 (PRELI domain containing 1): is active in, IBA | located in, IEA; ISS
- PRELID3B (PRELI domain containing 3B): is active in, IBA; IEA | located in, IEA
- SUOX (sulfite oxidase): located in, IEA; ISS

Genes annotated directly: located in, IEA (36):
AGK AIFM1 AK2 BLOC1S1 CCDC58 CEP89 CHCHD10 CHCHD2 CHCHD7 CIAPIN1 COA5 COA6 COA7 COX17 GFER HTRA2 IMMT MICU1 MICU2 MICU3 MYOC NBR1 NDUFA8 NDUFS1 NDUFS5
PARK7 PINK1 PNPT1 REXO2 SIRT5 STOML2 THEM4 TIMM10 TIMM10B TIMM8A TRIAP1

Genes annotated directly: is active in, IBA | located in, IEA (8):
- A0A8V0X6D9
- A0A8V0Z3J2
- A0A8V0ZUL9
- ARL2BP (ADP ribosylation factor like GTPase 2 binding protein)
- ARL2BPL (ADP ribosylation factor like GTPase 2 binding protein-like)
- CHCHD4 (coiled-coil-helix-coiled-coil-helix domain containing 4)
- CYCS (cytochrome c, somatic)
- PRELID3A (PRELI domain containing 3A)

Further genes annotated to more specific terms (2):
TIMM9, TIMM13

Identifier: GO:0005758
Synonyms: mitochondrial envelope lumen
Parent terms: is a organelle envelope lumen; part of mitochondrial envelope
Child terms with annotated genes: mitochondrial intermembrane space chaperone complex (5)
